Organism: Homo sapiens
Source: Alliance of Genome Resources disease annotations
Evidence codes: IAGP association of genotype and phenotype

Associated genes (1):
- BTK (Bruton tyrosine kinase): implicated, IAGP

Disease: isolated growth hormone deficiency type III
An isolated growth hormone deficiency characterized by dwarfism, variable occurence of hypogammaglobulinemia, and a generally good response to growth hormone therapy that has material basis in mutation in the BTK gene on chromosome Xq22.1.
Identifier: DOID:0060875
Synonyms: congenital IGHD type III; congenital isolated GH deficiency type III; congenital isolated growth hormone deficiency type III; Fleisher syndrome; Growth Hormone Deficiency with Hypogammaglobulinemia; Hypogammaglobulinemia and Isolated Growth Hormone Deficiency, X-Linked
Parent terms: is a isolated growth hormone deficiency; is a X-linked recessive disease; is a agammaglobulinemia
